Organism: Homo sapiens
Source: Enrichr library lncHUB lncRNA Co-Expression
Set type: genes whose expression correlates most with the named gene across public RNA-seq samples
Resource: https://amp.pharm.mssm.edu/lnchub/

Genes (100):
KCNK15, ZNF580, MRPL53, PTRHD1, RTL8A, OST4, ZNF467, LDOC1, CCDC142, HOXD4, ZNF414, GPR27, TMEM60, HOXD3, DNAJC4, ZNRD2, THAP10, KDM4D, F8A2, DUSP28, TMEM223, FBXL15, CTXN1, HIKESHI, TMEM179B,
PIGP, MRPL33, NSMCE3, TCEAL8, RTL8B, ATRAID, TCEA2, C11orf68, MYL6B, NDUFS8, RPL41, WT1, TADA3, ZFPL1, CTU1, RTL8C, IRF2BPL, CFAP68, ZNF771, LTC4S, LYPD1, MPV17, PGLS, FIBP, TMEM35B,
AGBL5, POLR2J, BBLN, BEX2, FOLR1, RNF5, FUZ, C1orf122, LAMTOR1, CUTA, DMAC1, KLHL14, NDUFAF3, UXT, ATP6V0C, LEMD1, C19orf81, ARIH2OS, INO80B, TMEM18, GARIN5A, NRSN2, CHCHD5, BEX3, ZNF503,
DNAJC30, SRSF8, RNASEK-C17orf49, ZNF691, PEX39, RPS10, USP51, LIPT2, NDUFC1, NAA38, HIGD2A, INO80B-WBP1, HOXC4, H2AC25, DOK5, ARL2, RPS25, ZNF837, NBDY, RNASEK, PCGF1, PRR7, CCDC89, UBL7, MDP1

Set: INTS6L-AS1
